H3K4me3_fibroblast of lung_hg19_7
Homo sapiens, Harmonizome dataset ENCODE Histone Modification Site Profiles

Set type: histone modification site profile
Association: gene-histone modification site profile associations by modification of histone near gene in cell line
Measurement: histone DNA-binding by ChIP-seq

Genes (2163):
BATF3, CCDC152, CDADC1, INTS13, C6orf141, ATP6V1B2, C9orf50, AGRN, CENPO, CALR3, C1orf50, ZNG1C, ADH1B, ANKAR, ARPC5, CCP110, ACP2, ABCB8, ATG4A, CIROZ, AP3M2, ABCC5, VPS35L, INAVA, AK9,
C19orf12, CCDC117, CENPL, AGBL4, C2CD5, XTBD1, CCDC7, ANLN, CDC6, C18orf32, GET3, GPRASP3, NKAPD1, CCR10, AKIP1, ABCA9, BPGM, BCL9L, ABHD10, PVALEF, SELENOH, ACTR3B, CDK1, ADGRA3, AHI1,
CEP135, ADM2, CYBC1, ARHGEF26-AS1, C1QL3, QTGAL, CACNB1, AP2A2, ABHD14A, ARFIP2, ARHGAP26, AK3, C1QTNF4, ADAM9, C2CD4C, CDC16, ACOX1, ABL2, CCR1, CALB2, AP1AR, ANKRD18DP, BOK, ANKRD54, APOBEC3F,
CCDC171, ARFIP1, BIRC6, AMPD2, AMIGO1, CALCOCO2, CA14, BEX4, ARF6, ALYREF, ACE, BSCL2, ABHD4, AMDHD1, ATF7IP, C11orf91, ANP32A, ATP5MF-PTCD1, CCDC86, YJU2, ADRA2A, ADARB1, BARX2, CD4, ARF4,
CDK16, COQ8A, JHY, ACOT13, C21orf91, AKIRIN2, ARFGAP1, CALM1, ATRIP, B4GALNT2, CDKN2D, BIN3, C1GALT1, CAMKK2, ACTB, AS3MT, ANK3, ARSI, ANP32E, CCDC167, ARHGEF7, ATAD3A, TSLIG2, BANF1, ANAPC13,
AIMP1, ACBD4, PEAK3, CYREN, DCPH1, ABCB6, ATP8B3, BRK1, ARHGAP23, CDC25B, EPOP, CALY, LINC02897, BBLN, ABI1, ARHGEF3, EPCIP-AS1, ALDH18A1, BORCS7-ASMT, AXIN1, CA12, APH1A, CDK5R2, BLMH, ACAD10,
CDNF, CCDC169-SOHLH2, ATP1B1, LINC02817, CDK2, BRD8, ATG3, ANKS1A, CANX, ACTR10, ATOX1, ALK, ATP10A, RTL10, ALPL, ACOT12, ANKRD34B, C2orf15, CDC37, ATAD2B, BRI3, ACY1, ANXA7, CCDC3, ATAD3B,
BFSP1, CDK13, CADM1, ANAPC4, APOLD1, BTN2A3P, ATG16L2, CAD, ADAMTS2, ARL10, CA5B, A2M, ANAPC15, ATP2B4, ABCB4, CAPG, AP3B1, ATG4C, CDC20B, ANTXR2, BRI3BP, BTF3L4, B4GALT5, CEP15, CA7,
ARL8A, CACNB4, ATP9A, ACOT1, ARL5B, BCKDK, BCO2, AUP1, CBX6, AXDND1, C12orf42, CBX4, BMP6, CDK12, ABCC1, CDC14A, ACKR3, CBX8, C1S, AP1G2, BET1L, BBOF1, BLVRB, AMOT, CAPN1,
ADAMTSL5, C4orf36, BRINP1, ANG, CCZ1B, CCDC181, BCL2L2, C4orf33, CCDC51, ANXA3, CCT2, GOLM2, ACAP3, CCDC77, ARID1B, CCDC68, REX1BD, AGFG1, CD63, ANKRD13B, CDC37L1, NCBP3, ATF7, BNC1, APOOL,
ATL3, B3GAT2, CDKN2B, CDC42EP1, ASCL2, ATP6V1F, ACVRL1, ARHGAP17, C7orf25, AK8, INTS15, ADRB1, GRK2, ASCC3, CCT3, CAPN5, APCDD1, ANKRD46, ATP8A2, AHNAK2, ADGRD1, ALDH4A1, AQP11, ATG5, ANKRD28,
BCL2, CEBPA, C8orf44, ALDH1B1, CCDC85B, ANKRD35, ACOT2, CD1D, BACE2, CASKIN1, BTBD9, ARHGEF17, CARD10, BHLHE41, CDCA8, CFAP77, ACBD3, BCL3, C11orf24, AHCY, AKR1B1, YJU2B, CBY1, AP1S2, AASS,
CCDC69, MTRFR, ASF1B, WASHC3, ANKRD53, ABCB10, C1RL-AS1, CASK, AP1G1, BTN3A1, BCAR1, BTG2, CDS1, ANAPC7, DOCK8-AS1, CASP10, ADGRD2, ASB8, ADAM32, ABI2, ARG2, C3, ARMCX5, CENPA, ACTL6A,
ASRGL1, ACOT11, BLVRA, CCAR1, CALR, KNL1, ATPAF1, CAPN10, AK1, ADPRM, ALDH3A2, CDK5RAP3, APAF1, C1orf94, SPMIP4, CD274, AOX1, ATXN2L, BMPER, ABCA1, ARSG, POPDC1-AS1, LINC03042, BRIP1, CCDC178,
MTRES1, ARID5A, CENPE, ARHGAP10, CDH10, ATG4D, PAXX, CCNJ, ANKRD27, ARPC5L, CASP4, ATP6V1G2, ACYP2, ABHD12, C14orf132, FIMP1, CC2D1A, B3GALT6, CA3, CCDC102B, ATXN7L3, AP3S1, BBC3, BAZ1A, ACD,
C1GALT1C1, ARMCX1, ARCN1, CDC25A, ALKBH2, CD248, ABL1, ATL1, ATM, ATP6V0B, ARPC1B, ANGPTL5, BCO1, ANKRD30B, CCDC88A, CANT1, AFF2, CCL2, AP4B1, BTBD8, AKR1E2, CDCA7, ATF7IP2, CCDC73, B3GALT4,
CD81, ATP1A3, CFAP410, ACVR2A, CASZ1, CAB39, AGA, AGK, ACRBP, AP3S2, AGPAT3, SPMAP1, AMZ2, ARL4C, AIDA, ALDH6A1, ARFRP1, PIERCE1, ALDH16A1, TMEM121B, BIRC3, ARRDC2, BHLHA9, ADAMTS12, ALKBH3,
AFF1, C22orf23, CALHM2, BANK1, CAP2, CASS4, ADRA1A, ARHGEF11, ANO6, CCSER2, CDH2, C11orf71, BCAS4, ACVR1C, ATP6V1C2, BTBD10, C16orf95, ALDH7A1, CDH13, CBR4, KYAT3, BRD1, ADO, AIFM3, ANKRD30BL,
BCR, C3orf80, ACSL4, ACO2, AVEN, BORCS6, DMAC2, AARD, BTN3A3, ARAP2, BEGAIN, AVPR1B, BCKDHB, ACP5, BTF3, CCDC80, ADORA1, ARHGAP5, ASB3, AK2, ACTN3, AMDHD2, CDC42BPA, B3GNT5, APBB3,
CCNDBP1, ALOX12, CAMK2D, SVBP, BBS4, TEDC2, C14orf39, CCDC24, CDC20, CD55, BHLHE22, ATP10D, AP2M1, B3GNT8, BCOR, APOE, ABHD15, AIRIM, RIMOC1, ACHE, CELF6, ABCC3, BTBD1, ABCF2, CDK2AP1,
CBX1, ADAMTSL3, ANO2, CCNB2, CCDC25, ATAD5, ATP6V1D, ATG10, ABCD1, CCDC15, ATG13, CCT5, ARHGAP5-AS1, ADGRB2, ADAMTS6, CCNB1IP1, ABCG2, VXN, AHCTF1, CEBPG, CCDC137, AGPAT2, ALOXE3, C1orf174, CARINH,
CD34, ABLIM1, ATG101, ABCC6P1, CCDC28A, ARL4D, ACTR1B, CENATAC, CBLB, BAZ2A, CENPS, BICD1, BCL7C, VMA22, ADAMTS4, CACHD1, ARHGAP22, LINC02875, ADAMTS8, DNAAF19, PRMT2IP, CCDC83, ANKS3, ABHD17C, BRAF,
CEP128, C2orf42, ADGRV1, CDC45, ASPN, ABHD14A-ACY1, CARM1, CAPRIN1, ARID5B, CDKN2A, ARHGAP31, CACNA1G, ACYP1, RUSF1, CDV3, AQR, CD14, C1orf54, TMEM132E-DT, ARRDC1, C9orf43, ANKRD16, ATRN, BCAM, ARID3C,
NDUFAF8, ADSS2, ALG10B, BDKRB2, AKIRIN1, C10orf53, AIFM2, CALCRL, ABHD11, BLOC1S1, AEBP1, ACCS, ANKRD36B, AMZ2P1, C17orf107, ATL2, CEP164, ABCA11P, CAPS2, ARHGAP19-SLIT1, AMN, APC, ACADSB, ATP6V0A2, ACSF3,
CCDC144BP, CCDC134, TRIR, BCAT1, CFAP90, ADAP2, C21orf58, ATF3, ANKHD1, CCDC163, AGAP1, CDC42EP5, BOP1, C6orf120, ATP1A1, CABLES1, ARFGAP3, AATF, C2CD2, ANXA2R, ASB13, NOCT, ATP13A1, ANXA6, CATSPERD,
ARHGEF18, CCDC42, ARIH2, CCBE1, CD72, CCDC6, ARHGEF6, CACNA1H, ADIRF, ARMH3, CENPT, BAIAP2, APPBP2, CBLL1, CCNK, CAT, C2CD2L, C11ORF48, ARHGAP21, ACTN2, ASXL1, PRXL2C, HIKESHI, CDKL2, CCDC124,
ATF6B, AFAP1, C3orf38, CASP8AP2, AGT, ALG5, CENPF, ARMC3, CDON, AASDHPPT, CCDC43, ALG8, CDRT15P3, ACBD7, CAMSAP1, ATP11B, CENPQ, CEP112, AHDC1, AIMP2, CACNA1D, BET1, CCAR2, CHLSN, AAK1,
ADAMTS9, CCT7, ADAMTS3, C11orf96, ANGPTL4, BTBD6, BBS1, ATP8B2, C5orf15, CDC27, AAAS, CEBPZ, CD74, CDC42SE2, APTX, ATP1B3, MIX23, ALG13, ADGRL1, CEP170, CCKBR, BAP1, ARHGDIA, ASPM, CCPG1,
CCDC12, MOSMO, ABCA6, CCDC127, ATP2A1, CCDC106, ANAPC11, ACKR4, CENPK, ADGRB3, PAK6-AS1, ACTC1, ADRA1D, BBX, ACVR2B, AMPD3, CCSAP, CD8A, C11orf58, BMERB1, AKAP10, ATP7A, CBX3, AFG3L1P, ADNP2,
CABIN1, BEX5, BBS12, CBLN2, CALM2, BRINP2, BECN1, ATP9B, BRCA1, ANK2, BLNK, BLM, APCDD1L, CCDC121, CCDC174, CDH24, CAMK1, AGO2, CCNI, CASP6, ARL8B, ANKMY2, C1orf159, ADCY1, CCDC184,
ZNG1B, ACOT7, BDP1, ARHGEF40, QNG1, ANO8, CC2D1B, AURKA, ADIPOR1, ARL9, ADAR, ASTN2, ATF1, CD46, AKR7A3, APOBEC3C, BCAS3, C8G, ANKRD18A, BCL2L1, CCT6B, ATP6V1A, AGPAT4, C5orf22, AJUBA,
ADAM10, BCL2A1, CCT6A, BCL6B, CASC3, C14orf93, ZNG1A, CCDC47, ABCD2, LINC02913, AUNIP, CCDC102A, ACTMAP, SGF29, ANKFY1, CFAP206, ANGEL1, ABHD18, B3GNT1, RAB5IF, C9orf163, ADGRL4, CLBA1, AGFG2, APOBEC3D,
C1orf220, ARMCX2, C8orf34, ANKRD31, AGAP11, CDKN3, CDKN1A, ARMC10, SPOUT1, BHLHE40, ARHGEF37, CAMKK1, PCOTH, ATRAID, CDH4, CIMIP5, AMFR, BRD3, FAM241A, B4GALT7, C8orf33, B3GAT3, AKT2, CLMB, SLF1,
PGCKA1, CCDC61, ASCL1, ATAD1, TLE5, ACER2, CD302, CELF1, ADAMTSL1, LINC02693, ANKRD33B, ARL2, ATOH1, CCDC157, ABHD5, C19orf47, BCHE, ARSA, BUD13, ARRDC1-AS1, BIN1, ASXL2, ACOX3, CACFD1, CCNE2,
BCL2L10, C5orf63, CDKN2AIP, CCDC40, ANKH, TRMO, ATF6, ANKRD40, ADCY3, BARHL1, CCDC175, CC2D2B, DNAI7, CASP2, ABCB7, CASP3, CCT6A3P, BSN, C1QBP, CDKN2C, BCAP31, RIOX1, BEX2, CDO1, C12orf71,
AGL, BICD2, AAMDC, ATMIN, CAV2, AGBL2, ARL6, CAPZA1, IFTAP, ADCY4, ARHGDIG, ADGRE5, C2CD4A, BAK1, ATRNL1, AGGF1, ALDOA, ACVR1B, ADAMTS7, ADAMTS14, ARFGAP2, BDNF-AS, ADAMTS1, ANKDD1A, BPNT1,
CENPV, CCND2, CELF5, CATSPERG, ASAP1, C2CD3, CDHR1, CCNO, ATXN7L3B, AQP3, BCL2L11, BEND3, BCAR3, CBX5, AP5M1, CHCT1, BACH1, CFAP161, ARHGAP18, B3GALNT2, PHAF1, ARHGAP1, BABAM1, ARMCX5-GPRASP2, C3orf62,
APBB1IP, ARC, AP2S1, ADM, ADAT2, AP4M1, C2orf69, CCNG1, BLCAP, B4GALT1, BCKDHA, CASC15, ANO5, AUTS2, BROX, ADNP, C11orf68, C10orf67, BCL2L12, ALX4, C15orf40, BNIP1, ALS2, CEBPB, ASGR1,
BDNF, BRD9, AKAP7, BOC, CD109, AKR1A1, STMP1, AHR, CDK9, BCL6, CCM2, ATP6V1G1, ABCD4, CA2, ABCA17P, ALKBH5, APIP, CD24, ASB16, ALKBH8, ANXA4, ANKLE1, BNIP2, BSDC1, ODAD3,
BID, CFAP263, AMER2, ACOT9, AXIN2, CAAP1, ANKRD26, LINC02872, CENPS-CORT, ATAD2, BCL9, BRWD1, B9D2, BTRC, ARHGAP44, CD68, ASB6, CDC42EP3, CCNL1, C15orf61, CDK10, AARS2, BUB1B, BPHL, ARL6IP4,
CFAP299, AMACR, ANKRD9, BOLL, ASNS, CAMK2G, AP4E1, APOM, C22orf46P, ASB7, AP1B1, BAG4, ASAH2B, ATXN7L2, BMPR1B, ARPC1A, BOLA1, BIRC2, ADAM15, CCS, C1orf35, ATP6AP1, ADAM17, PEX39, SNHG28,
CD2BP2, ATP13A2, BPTF, BRWD3, C6orf89, ARMC2, CACTIN, ACOX2, CDC42EP4, ACAT1, AKR1B15, BLOC1S1-RDH5, CAMTA2, CA9, ABHD12B, APEX1, ARRB1, CCNL2, NICOL1, ASB1, CDK19, BTAF1, ATF5, CDK15, CCDC8,
DMAC2L, C19orf53, CD82, BRF2, ADPRS, AK5, CDR2, CECR2, CD2AP, CCDC87, CAMKMT, ZNF22-AS1, ADI1, ACADVL, ADD2, ARID3B, CBR1, ACAA2, FIRRM, ADCK1, BSN-DT, RMC1, ACTG2, ADAM22, ACSL3,
IRX2-DT, CA4, ADCY9, APBA3, BARHL2, B3GLCT, ANKRD34A, ARSK, ADPGK, ACTR2, ADGRA2, C1QL4, CAPRIN2, BSPRY, ATP7B, ATP6V1E1, ANKRD36BP2, CASC2, B4GALT4, C5orf34, C22orf15, ANKRD11, ACTR5, ANP32B, AIF1L,
BHMT2, C22orf39, CEMIP, CEP131, C6orf62, CCNH, CDA, BLOC1S4, BABAM2, ANKRD45, ARK2N, BUB1, BOK-AS1, CAPN15, BRSK1, AMMECR1L, ARHGAP33, C17orf100, CCDC92, AGPAT5, ADAMTS9-AS2, CDC73, FAM120A2P, ARTN, SMIM29,
ACSS2, C17orf75, ARHGAP42, CCDC9, AZIN1, ARHGAP12, ARHGEF9, AGTR1, MRNIP, CDK5RAP2, ALDH1L2, BAD, ASH1L, APH1B, COXFA4L3, AK4, CCDC66, CAND2, COQ8B, BLOC1S6, CDCA5, ADAM33, APC2, CCDC14, ATP6AP2,
LMTK1, BRCA2, ABLIM2, TMEM266, FNDC11, ART5, APLN, BLOC1S3, CCZ1, CBL, BOLA3-DT, CACNA2D1, ATR, CD83, LIAT1, ACTR3, SLIRP-OT1, RMP64, BTBD2, CALD1, ANKRA2, ACTN1, ABTB2, GPAT4, C19orf44,
ABCB9, BMAL2, AFG3L2, ATP11A, ADAMTSL4, BRMS1L, ARPIN, ADRB2, ARNT, CCNG2, ATOH7, AARSD1, ADAP1, BFAR, ARPC4-TTLL3, ANKZF1, B4GALNT1, CCDC107, AHSP, METTL26, BMPR2, ANKRD13A, TOP6BL, SHLD1, ANKRD24,
ANKRD42, ASPSCR1, ATP2A2, ODAD2, CACNA2D3, KYAT1, CDC40, ABCA7, ATF4, AP3D1, CAPZB, ABAT, C9orf78, ASXL3, CCNA2, BANP, CFAP210, ARL3, CCDC22, CCDC138, ARHGEF25, ARF3, AP5Z1, BCL2L2-PABPN1, KCNJ5-AS1,
CDKN1B, B9D1, APBA1, ARL5A, BARD1, CDR2L, INSYN1, CD276, ALG1, PALM2AKAP2, CDKN1C, ACAT2, BRD4, AAMP, CARD6, MTNAP1, DRC2, BOD1, AKTIP, AASDH, ANKRD20A5P, B2M, CENPB, CBARP, AGPS,
C18orf54, AKAP5, BMI1, CDK4, ARHGEF16, AGPAT1, PKD1L1-AS1, CDC42EP2, HAPSTR1, ALX1, CCNT1, DNAAF8, CABCOCO1, C20orf144, ALCAM, AP5S1, AP1M1, KICS2, B4GALNT3, ACSF2, AANAT, ACTR1A, ILRUN, ARFGEF3, ACIN1,
GRK3, CFAP418, CASD1, ANGEL2, CASP12, CARF, ANO4, ANKRD19P, CD58, ANKRD6, BRF1, ADGRG6, CBFA2T2, CDH6, AHCYL2, ADH5, APLF, C2orf76, ARL2BP, BCL2L13, BZW2, ACSL1, ABCC4, ANAPC16, CENPBD1P,
BCL11A, ATG4B, AMIGO3, APOL1, ATP6V0E1, BMP8A, ACER3, ANXA2, ASPHD1, CDC42SE1, ACAD9, BDKRB1, AKAP13, CAMK1G, ACTL10, ATP2A3, ATP1A1-AS1, ADD1, ABLIM3, SHFL, BORA, ADGB, BCDIN3D, SPRING1, ATP5MC2,
CCDC159, APBB2, CENPU, C1D, ATE1, FERRY3, ARHGAP29, AKR1B10, ARMH4, ACSL6, BCCIP, GPAT3, ANKRD44, CDK11B, AKR7A2, ALDOC, ARL6IP6, ABCD3, BNC2, ATPAF2, ASAP2, C1QTNF7, CARNMT1, ARFGEF1, TWNK,
CD200, ARMCX4, ASL, ARIH1, CCDC18, BAIAP3, MACIR, CDC14B, CALM3, BTG3, AREL1, APRT, ASB5, C2orf68, YWHAH-AS1, AR, CDK8, CCDC50, ANKRD50, FAM174C, CAHM, BASP1, CCT8, ACLY, CCDC150,
ADAMTS15, ARPIN-AP3S2, ALDH1L1, ADH1C, ANKRD13D, ANAPC10, C10orf88, CENPM, CCNJL, CAPN2, SNHG32, ALAD, CADM4, AMPH, CDIN1, CFAP298, ASAP3, EMSY, ATP5F1A, CPAP, ARIH2OS, ALDH1A1, ARMC1, C8orf48, ABCE1,
AFF4, ASAH1, ARV1, SPINDOC, CAPNS1, ACY3, C11orf87, CEP126, ACOT8, RPP38-DT, CAMKV, AMIGO2, BACC1, ANKRD10, MCUB, CELSR2, ARHGEF12, BCLAF1, ARID1A, CDK5, CDC42BPG, AK7, BAALC, ACP1, BOLA3,
CD59, BAG2, C1QTNF1, ATG2A, BRSK2, ARMC6, B3GNT2, ATP5MC3, ADA, BAALC-AS2, CCDC71L, ATP5PD, BCS1L, C12orf57, AHNAK, ATP6V1H, ALDH1A2, ARHGAP11B, ARHGEF10L, AKAP11, TRAPPC14, ANKRD12, ABRACL, ALDH9A1, ATP1B2,
CELSR1, AP2B1, C8orf44-SGK3, ARHGAP6, MISO1, C12orf60, ATG7, ATP5F1D, ACTRT3, AP3M1, C6orf52, ANAPC5, BACH2, APOC1, BAG5, BMP2, CAPN7, AMBRA1, C3orf70, CATSPER2P1, CARHSP1, ABHD17A, CACNA1C, CCDC90B, BTBD19,
ACOT4, ARNT2, ADAT3, CENPP, ADGRL2, DGLUCY, ANKIB1, AKR1C1, CAV1, CDC34, TMEM268, ANO3, CDIPT, ARAF, AFAP1L2, ANPEP, CAB39L, CADPS, B3GALNT1, ARVCF, ARRB2, ADCY5, ANKRD52, AGAP3, COA8,
CDC5L, CCDC140, C1orf56, CCT4, AGRP, NOPCHAP1, CDC23, CCDC136, AADAT, ATXN1, AHSA2P, CFAP184, ABHD17B, ABCG4, C1orf74, BTC, CCDC81, ACTR6, APBB1, C3orf52, SPACA9, ARSJ, ARHGEF39, BCL11B, ABTB3,
APOA1, ARHGEF2, VSIR, ARL16, AHCYL1, ANTXR1, CACNG4, BAHCC1, CFAP276, ADCY2, BRPF1, BST1, ALS2CL, ADAM23, ASTE1, B4GALT6, CA5BP1, BBS5, HDHD5-AS1, ANO10, CD164, AGBL5, ARHGAP4, NAXD, ARF5,
ATP5MF, ATN1, CEND1, ABHD6, APPL2, ADCK5, ARID4A, TMEM250, ANKS1B, CASKIN2, ANKRD65, CCNB1, ARMC7, BEND6, ANKHD1-EIF4EBP3, ATXN10, TCIM, CBX7, AGBL3, ARPP19, AP1S1, ANGPTL1, CDCA4, CENPH, CBX3P2,
C21orf91-OT1, AFTPH, AHSA1, BRMS1, C6orf132, ASIC1, ACBD5, B3GNT4, UQCC6, ACTG1, APOD, CDK14, BORCS7, CASP9, RTRAF, ADORA2B, ATG12, ACAP2, BCAP29, ARGLU1, ARHGAP20, BRIX1, ANKRD13C, CDKL3, CDS2,
STUM, ALG9, B4GALT2, CAMK1D, ABHD13, CD320, ARSB, ATXN7, CAP1, CCDC13, TEDC1, BACE1, CCDC59, AAR2, B3GALT5-AS1, C20orf96, CDKAL1, BDH2, LTAP1, CCDC85C, ATP5PO, CCNA1, ARL6IP1, AARS1, TMEM267,
CATSPERT, BLOC1S5, AKAP9, ABCA2, BIVM, CDH15, BICDL1, ABHD1, CDH11, CDKN2B-AS1, BATF2, CDCA3, ANGPT2, AP3B2, BMP3, FMC1, APLP2, BAIAP2L1, APOC1P1, C8orf76, BTG1, BTN2A1, CEP104, CCDC142, CPLANE1,
ALDH1A3, ADAMTS19, ARPC3, DNAAF9, ARFGEF2, ADCK2, CCNI2, ATP5IF1, AP2A1, ARHGAP24, BCAT2, LINC02908, ARMCX3, B4GALNT4, API5, AFAP1L1, ARHGAP19, CDIP1, LINC01621, C11orf65, C12orf56, ALKBH4, CFAP68, ACAA1, ABTB1,
ABCA3, ATXN1L, ALMS1, CENPN, CENPC, ABI3BP, CAST, ADHFE1, ABHD2, CAMK2N2, AMER1, CCDC82, ALG6, CCNYL1, ADAMTS17, BEND4, ANKRD49, ARL13B, BTBD3, ALKBH6, C9orf40, CCNT2, CCDC141, AURKAIP1, ACBD6,
ALDH5A1, ACTA2, AZI2, ANGPTL2, ATXN3, C16orf46, BIK, ARHGEF28, ARAP3, BZW1, ATP8B1, ACVR1, CDKN2A-AS1, C19orf73, CDC42, ZFTA, CCDC160, BRD7, AKAP8, ATP6V0D1, AIFM1, ADPRH, ATP5MC1, CDAN1, CCRL2,
DEPP1, CBLN3, BHLHA15, C9orf72, CDK6, ARHGAP11A, CCDC146, ARL6IP5, CACTIN-AS1, CCDC32, ABHD8, CA11, ANKRD63, CSTPP1, CASP7, BTN2A2, CCNF, CDPF1, CFAP119, BRAT1, VPS50, MAIP1, ABCC10, BYSL, CD160,
AP4S1, ARL17A, DEMA1, ANXA11, BCL10, CDK17, APOBEC3B, ARF1, CDK7, ALG2, BMP2K, CCDC88C, ARPC2, CEBPD, ADRM1, ATP5PB, APMAP, ATP5F1C, ATP6V0C, CARS1, ACADM, CARD19, CCNC, CCND3, CIMIP6,
ASCC2, CCDC74B, C18ORF21, CDK11A, POPDC1, ALG10, AGTRAP, APLP1, CD47, ATP5PF, CEMP1, BBS9, B3GNT9, BUB3, ARL5C, ODAD1, C1QL1, ALG14, ANKRD36, BTG4, ATP5F1E, BCAS2, BBS7, AEBP2, CCDC71,
ARID2, ABCA8, ACADS, CACNA1A, POLR1G, CAND1, CBR3, APOBEC3G, BRINP3, ARMC9, CENPI, FAAP24, AURKB, CAMLG, CBX2, AGO1, ANAPC2, CA13, CCDC180, CELF4, ARMH1, ADSL, CEP152, ODR4, ATP5F1B,
AKNA, CCDC177, ASB2, ATOH8, CD38, ADAM12, CCDC57, BBS2, BEND5, CC2D2A, ARAP1, APEH, AMN1, C1orf216, CCDC169, C1orf122, BEST4, APOL2, B4GALT3, CDCP1, CALU, ATP5ME, BOD1L1, ASCC1, ALAS1,
BRPF3, ABHD3, BTD, BUD31, AMD1, BNIP3L, ERG28, BRWD1-AS1, AKAP1, CCDC170, CDH18, AIP, CDK18, AVL9, APEX2, CALCOCO1, C5orf24, ATIC, C5orf52, BRCC3, BMS1, BAZ2B, ATXN7L1, ABR, AEN,
ACAD8, C16orf86, BLZF1, ATP6V0A1, ADAMTS10, BAX, CENPW, ARL2-SNX15, ANKRD39, HPF1, ASPHD2, C1QTNF2, CDKL5, B3GALT2, S1PR3, AURKAP1, ANKLE2, CFAP300, ANXA1, CCNE1, AXL, CD44, BMP1, CCDC110, CAPZA2,
CDCA7L, CCSER1, CD99L2, BTN1A1, ATP5MJ, CAMK4, ADGRF3, CAMSAP2, CCDC148, CDC42BPB, ACSM3, AVPR1A, C19orf25, ACTR8, ART3, CCDC122, CDK5R1, CACNB3, C12orf75, BAZ1B, ABCA5, ACADL, ANKMY1, AMOTL1, CCDC144CP,
C12orf43, AACS, CBS, ARHGEF10, C1QTNF6, ADRA2C, ARMCX6, ALG11, APPL1, ARRDC3, CDT1, CFAP97D1, CCDC28B, ALDH2, C1R, BNIP3, ABHD14B, IHO1, ARSD, APOL6, BAMBI, BAHD1, ACP3, ADCY6, AFMID,
C8orf58, ACSS1, ANKS6, A4GALT, C1orf52, ACACA, ALG12, ADAM11, CALCB, ASF1A, CD9, ANGPT1, CCDC89, ASNSD1, ASH2L, C1orf198, CCDC39, CACUL1, ADIPOR2, C19orf48P, BEX1, BMP4, CCDC38, BRAP, ADAMTS5,
C14orf119, CEP120, BMS1P4, HROB, AAGAB, CBFB, ATG2B, CDK5RAP1, CAMTA1, CDC7, CCND1, ACAD11, CCDC97, ATP5MG, GATD3, CCDC85A, AQP1, CDK20, APOO, C8orf82, ALKBH1, BCAN, ADAM19, BTBD7, ALKBH7,
CABLES2, CRYBG1, ARL4A, CD40, WDCP, FAM241B, CCDC112, AGO3, CAMK2N1, AIG1, GON7, ACSS3, BGN, ATG16L1, DORIP1, BMF, BAG1, BLOC1S2, ATP6V1C1, CCDC34, SAMTOR, CDC25C, ARHGEF26, APP, ADRA1B,
ABCF3, CFAP65, AUH, BCL7A, AVPI1, ZNG1E, BLOC1S5-TXNDC5, FSAF1, BCL7B, CDCA2, CARS2, ATF2, CDHR2, BBS10, CASP8, ATRX, CACNG8, ATG14, CFAP20DC, C1orf115, C4orf46, CDK2AP2, BICC1, ANKRD17, ANKRD29,
ACO1, BSG, CAGE1, CCDC186, CACYBP, ASS1, RLIG1, ADAM5, C1orf53, FAAP100, CCDC62, ADCY8, CZIB, AKT3, AP1S3, ALG3, ASB16-AS1, BTN3A2, ARID3A, AREG, ADORA2A-AS1, CDKL1, ACP6, ARHGDIB, C10orf95,
MIR1915HG, ADAMTS20, AKT1S1, CCT6A2P, AOPEP, TIMM29, AKAP8L, ASPH, ATP6V0CP3, BMPR1A, ANKRD37, ARMC5, C17orf58, ATP6V0E2, CATSPERE, CDC123, BAG3, LY6S-AS1, AGTPBP1, CCDC126, C1RL, ARID4B, ATP8A1, ATXN2, AMOTL2,
ANXA5, CADM2, ATG9A, AGMAT, BMAL1, BRME1, ARMC8, CADPS2, MYG1, ASTN1, CELSR3, HDIP1, C9orf85, ABT1, ADAT1, ANKEF1, AGO4, CCDC74A, DIPK2A, CDYL2, ADD3, AKAP12, ARPC4, ARL15, CARD8,
ADISSP, CARD16, CDC26, AZIN2, ARRDC4, MICOS13, ADSS1, C1orf21, ANO1, CABYR, CCDC9B, RBIS, AJM1, ARL1, FAAP20, NAXE, PGGHG, ACTN4, ANKRD18B, ARHGEF1, CCDC185, ARL14EP, MAPDA, ANAPC1, C7orf57,
BIRC5, AKT1, CACNB2, CCDC78, ALPK1, CEP162, RNF32-DT, C3orf18, BBIP1, BKGD, CD151, ADK, CCDC93
